Disease: Late infantile CLN5 disease
Species: Homo sapiens
Database: Orphanet rare diseases and associated genes
Identifier: ORPHA:699802
Parent terms: is a CLN5 disease

Associated genes (1):
- CLN5 (CLN5 lysosomal BMP synthase): disease-causing germline mutation(s), PMID:2412666 PMID:34733232 PMID:34684815
